Organism: Caenorhabditis elegans
Source: TFLink, small- and large-scale evidence

Targets (68):
ajm-1, asp-4, atad-3, atg-9, atg9, atx-2, cank-26, cdc-48.1, chst-1, cogc-3, cox-5B, cyc-2.1, ddp-1, dhs-8, eel-1, eif-3.C, ekl-4, fbxb-85, gst-27, hach-1, hex-3, his-1, his-2, his-3, his-4,
his-48, hrpr-1, hsr-9, idhg-1, iff-2, kel-1, lsd-1, mex-1, mlcd-1, mrpl-23, nhr-255, nmad-1, npp-6, nrde-2, nspc-17, pdhk-2, plrg-1, rab-7, rnf-121, rpl-15, rpl-18A, rpl-3, rpl-7A, rps-19, rps-20,
rsr-1, scc-2, sec-15, sec-61.B, sec-61.G, set-21, sft-1, spcs-3, spd-5, spe-48, sre-1, sre-23, sri-5, srt-63, tasp-1, trap-3, ttc-7, wrt-3

Transcription factor: cnd-1 (Neurogenic differentiation factor 1)
